catenin complex
Canis lupus familiaris, Gene Ontology annotations

Complex of peripheral cytoplasmic proteins (alpha-, beta- and gamma-catenin) that interact with the cytoplasmic region of uvomorulin/E-cadherin to connect it to the actin cytoskeleton.

Identifier: GO:0016342
Parent terms: is a plasma membrane protein complex; part of extrinsic component of plasma membrane
Aspect: cellular component
Evidence codes: IBA biological aspect of ancestor; IEA electronic annotation; ISS sequence or structural similarity

Genes annotated directly (3):
- MRPL17 (mitochondrial ribosomal protein L17): part of, IBA
- DCHS2 (dachsous cadherin-related 2): part of, IBA
- CTNNB1 (catenin beta 1): part of, IBA; IEA; ISS

Genes annotated directly: part of, IBA; IEA (23):
APC, APC2, CDH1, CDH10, CDH11, CDH12, CDH13, CDH18, CDH19, CDH2, CDH20, CDH22, CDH23, CDH24, CDH26, CDH4, CDH5, CDH7, CDH8, CDH9, CDHR1, LOC102154778, LOC489647

Genes annotated directly: part of, IEA (10):
CTNNA2, CDH15, CDHR5, CDH17, FAT3, CDH6, CDH16, CTNNA1, CDH3, FAT4
